# Cajal body organization

Organism: Danio rerio
Source: ZFIN single-gene phenotypes, by affected structure or process
Aspect: biological process

A process that is carried out at the cellular level which results in the assembly, arrangement of constituent parts, or disassembly of Cajal bodies, nuclear bodies that appear ultrastructurally as a tangle of coiled, electron-dense threads roughly 0.5 micrometers in diameter and are enriched in ribonucleoproteins, and certain general RNA polymerase II transcription factors.

Genes whose perturbation gives this phenotype (1):
- coil (coilin p80): (decreased process quality) WT + MO1-coil ZDB-PUB-100408-9

Identifier: GO:0030576
Synonyms: Cajal body organisation
Parent terms: is a nuclear body organization
